Organism: Caenorhabditis elegans
Source: Alliance of Genome Resources disease annotations
Evidence codes: IEA electronic annotation

Associated genes (6):
- dot-1.1 (Histone-lysine N-methyltransferase, H3 lysine-79 specific): implicated via orthology, IEA based on DOT1L (Hsa)
- dot-1.3 (Histone-lysine N-methyltransferase, H3 lysine-79 specific): implicated via orthology, IEA based on DOT1L (Hsa)
- dot-1.2 (Histone-lysine N-methyltransferase, H3 lysine-79 specific): implicated via orthology, IEA based on DOT1L (Hsa)
- D1053.2 (Histone-lysine N-methyltransferase, H3 lysine-79 specific): implicated via orthology, IEA based on DOT1L (Hsa)
- dot-1.4 (Histone-lysine N-methyltransferase, H3 lysine-79 specific): implicated via orthology, IEA based on DOT1L (Hsa)
- dot-1.5 (Histone-lysine N-methyltransferase, H3 lysine-79 specific): implicated via orthology, IEA based on DOT1L (Hsa)

Disease: acute biphenotypic leukemia
An acute leukemia that is characterized by the occurrence of more than one type of leukemia at the same time resulting from either the occurrence of blasts which coexpress myeloid and T or B lineage antigens or concurrent B and T lineage antigens.
Identifier: DOID:9953
Synonyms: acute B and T cell leukemia; acute biphenotypic leukemias; acute lymphocytic leukemia, B and T cell; B and T cell acute lymphoblastic leukemia; B- and T-cell mixed leukemia; Hybrid Acute Leukemia
Parent terms: is a T-cell non-Hodgkin lymphoma; is a acute leukemia
